Organism: Mus musculus
Source: Gene Ontology annotations
Aspect: biological process
Evidence codes: IMP mutant phenotype; ISO sequence orthology

Genes annotated directly (2):
- Ttpa (tocopherol (alpha) transfer protein): involved in, IMP PMID:19923370
- Trpv1 (transient receptor potential cation channel, subfamily V, member 1): involved in, ISO

GO term: negative regulation of establishment of blood-brain barrier
Any process that decreases the rate, frequency or extent of the establishment of the blood-brain barrier, a selectively permeable structural and functional barrier that exists between the capillaries and the brain.
Identifier: GO:0090212
Synonyms: negative regulation of establishment of BBB
Parent terms: is a negative regulation of cell development; is a regulation of establishment of blood-brain barrier
Regulates: negatively regulates establishment of blood-brain barrier
